Organism: Danio rerio
Source: FishEnrichr library WikiPathways 2018
Set type: genes taking part in a curated pathway

Genes (32):
- daxx (death domain associated protein)
- mef2d (myocyte enhancer factor 2d)
- stat1a (signal transducer and activator of transcription 1a)
- map3k1 (mitogen-activated protein kinase kinase kinase 1, E3 ubiquitin protein ligase)
- rps6ka5 (ribosomal protein S6 kinase A5)
- hspb1 (heat shock protein family B (small) member 1)
- hrasa (HRas proto-oncogene, GTPase a)
- tgfb2 (transforming growth factor, beta 2)
- rac1b (Rac family small GTPase 1b)
- mapkapk5 (MAPK activated protein kinase 5)
- myca (MYC proto-oncogene, bHLH transcription factor a)
- map3k5 (mitogen-activated protein kinase kinase kinase 5)
- pla2g4aa (phospholipase A2, group IVAa (cytosolic, calcium-dependent))
- rasgrf1 (Ras protein specific guanine nucleotide releasing factor 1)
- grb2a (growth factor receptor bound protein 2a)
- creb1b (cAMP responsive element binding protein 1b)
- elk1 (ETS transcription factor ELK1)
- ripk1l (receptor (TNFRSF)-interacting serine-threonine kinase 1, like)
- ddit3 (DNA damage inducible transcript 3)
- mapk14a (mitogen-activated protein kinase 14a)
- map3k9 (mitogen-activated protein kinase kinase kinase 9)
- cdc42l2 (cell division cycle 42 like 2)
- mapkapk2a (MAPK activated protein kinase 2a)
- map2k4a (mitogen-activated protein kinase kinase 4a)
- shc1 (SHC (Src homology 2 domain containing) transforming protein 1)
- tradd (tnfrsf1a-associated via death domain)
- tgfbr1a (transforming growth factor, beta receptor 1 a)
- mknk1 (MAPK interacting serine/threonine kinase 1)
- max (myc associated factor X)
- map3k7 (mitogen-activated protein kinase kinase kinase 7)
- map2k6 (mitogen-activated protein kinase kinase 6)
- atf2 (activating transcription factor 2)

Gene set: p38 MAPK Signaling Pathway WP1363
